# skeletal muscle

Organism: Sus scrofa
Source: TISSUES (Jensen lab), knowledge channel; confidence from 1 to 5
Aspect: BrendaTissueOBO

A usually voluntary muscle made up of elongated, multinucleated, transversely striated muscle fibers, having principally bony attachments.

Genes annotated directly: confidence 4, UniProtKB-RC (27):
- DESI2 (desumoylating isopeptidase 2)
- RPLP0 (ribosomal protein lateral stalk subunit P0)
- MSTN (myostatin)
- AK1 (adenylate kinase 1)
- CPT1B (carnitine palmitoyltransferase 1B)
- CAPN2 (calpain 2)
- PRKAG3 (protein kinase AMP-activated non-catalytic subunit gamma 3)
- ATP5ME (ATP synthase membrane subunit e)
- CA3 (carbonic anhydrase 3)
- CCNG1 (cyclin G1)
- CAPN1 (calpain 1)
- IGFBP5 (insulin like growth factor binding protein 5)
- GAPDH (glyceraldehyde-3-phosphate dehydrogenase)
- CAPN3 (calpain 3)
- CFL2 (cofilin 2)
- ENO3 (enolase 3)
- ACADM (acyl-CoA dehydrogenase medium chain)
- ACYP2 (acylphosphatase 2)
- ATP1B4 (ATPase Na+/K+ transporting family member beta 4)
- PGK1 (phosphoglycerate kinase 1)
- TUBB4A (tubulin beta 4A class IVa)
- TXNIP (thioredoxin interacting protein)
- CKM (creatine kinase, M-type)
- PRKAR2A (protein kinase cAMP-dependent type II regulatory subunit alpha)
- TUBB (tubulin beta class I)
- SRSF1 (serine and arginine rich splicing factor 1)
- CAV3 (caveolin 3)

Identifier: BTO:0001103
Parent terms: is a muscle; part of vertebrate muscular system; part of skeletal system
